# sphingosine-1-phosphate receptor signaling pathway (GO:0003376)

Organism: Rattus norvegicus
Source: miEAA, GO Annotations indirect mature

microRNAs (1):
rno-miR-124-3p
